positive regulation of endosome organization
Homo sapiens, Gene Ontology annotations

Any process that activates or increases the frequency, rate or extent of endosome organization.

Identifier: GO:1904980
Synonyms: positive regulation of endosome organisation; up regulation of endosome organisation; up regulation of endosome organization; up-regulation of endosome organisation; up-regulation of endosome organization; upregulation of endosome organisation
Parent terms: is a positive regulation of organelle organization; is a regulation of endosome organization
Regulates: positively regulates endosome organization
Child terms with annotated genes: positive regulation of intralumenal vesicle formation (2)
Aspect: biological process
Evidence codes: IMP mutant phenotype

Genes annotated directly (1):
- SYNJ1 (synaptojanin 1): involved in, IMP (occurs in neuron; occurs in prefrontal cortex) PMID:22511594

Further genes annotated to more specific terms (2):
- PLD3 (phospholipase D family member 3)
- PLD4 (phospholipase D family member 4)
